vascular endothelial growth factor receptor-1 signaling pathway
Homo sapiens, Gene Ontology annotations

The series of molecular signals initiated by a ligand binding to a vascular endothelial growth factor receptor-1 (VEGFR-1) on the surface of a target cell, and ending with the regulation of a downstream cellular process, e.g. transcription.

Identifier: GO:0036323
Synonyms: FLT1 signaling pathway; VEGFR-1 signaling pathway; VEGFR1 signaling pathway
Parent terms: is a vascular endothelial growth factor receptor signaling pathway
Aspect: biological process
Evidence codes: IDA direct assay

Genes annotated directly (1):
- FLT1 (fms related receptor tyrosine kinase 1): involved in, IDA PMID:15952180
